# asparagine biosynthetic process (GO:0006529)

Organism: Drosophila melanogaster
Source: FlyEnrichr library GO Biological Process GeneRIF
Set type: genes linked to the term through PubMed papers that mention both

Genes (10):
Src64B, Syt1, 192347, aub, Pngl, Amyrel, dpp, Scr, tud, Snap29
